microRNA set: anxiety disorder
Species: Mus musculus
Database: miEAA, MNDR mature

microRNAs (1):
mmu-miR-132-3p
